Disease: hereditary spastic paraplegia 5A
Species: Xenopus laevis
Database: Alliance of Genome Resources disease annotations
Description: A hereditary spastic paraplegia that is characterized by progressive muscle weakness and paraplegia and has material basis in mutation in the CYP7B1 gene on chromosome 8q12.
Identifier: DOID:0110810
Synonyms: autosomal recessive spastic paraplegia 5A; autosomal recessive spastic paraplegia type 5A; SPG5A
Parent terms: is a autosomal recessive disease; is a hereditary spastic paraplegia
Evidence codes: IEA electronic annotation

Associated genes (1):
- cyp7b1.L (cytochrome P450 family 7 subfamily B member 1 L homeolog): implicated via orthology, IEA based on CYP7B1 (Hsa)
